Organism: Homo sapiens
Source: ChEA3 tissue library, skin
Content: genes co-expressed with the factor in samples of this tissue

Co-expressed genes (300):
ZC2HC1A, SRRM1, FAM153B, CA13, PCMTD1, TRA2A, CH507-9B2.9, ZFAND6, PPP1R2, GLB1L3, ZNF273, ZBTB18, RAB1A, TFAP2C, SPAG16, MAT2B, EIF4E, FAM153A, SIAH1, SMIM14, MYB, CDC37L1, GABPB2, ETFBKMT, PSMD5,
PREPL, PANK1, AC005251.3, RAB14, FAM221A, ZNF548, ZFP14, ANKRD46, RAB6A, MKRN1, CD1A, CD9, LRIG2, RALA, NDUFA5, YTHDC1, RPL23, TNFRSF13C, MYLK4, PPP6C, SLC22A3, MEAF6, YTHDF2, ACADL, CLDN8,
GABARAPL2, NPY1R, MAP4K5, CTD-2287O16.1, CNTD1, MMD, GIPC2, C11orf71, KMT2E, SNIP1, OARD1, CD1E, CHPT1, CLCN3, SLC22A5, NPTN, SH3BP2, ZBTB43, GLCCI1, POLR2M, CLPX, TRIT1, TSPAN13, AC025335.1, ID4,
PEX11B, USP6, SLC25A30, UBE2B, MANSC1, REST, LSM14A, OTUD1, LDLRAD3, PDCD4, CNTNAP3B, GJA1, RALYL, XK, HNRNPH1, RAB3D, RP11-569G9.7, PPM1B, UVSSA, RP1-278E11.3, SRGAP2C, PPP4R3A, RAB40B, MTHFD2L, CDC42SE2,
NAP1L2, CCDC152, BTC, RABL2A, RAB2B, AK7, LRRC1, L3MBTL4, ARHGAP12, CLDN16, SEH1L, CCL15-CCL14, IQANK1, GCH1, SRSF2, MOB1B, AC002310.17, USP32P1, FBXO3, HIPK1, TTC32, P2RY1, RCOR3, HYCC2, SLC15A1,
RP11-35D5.4, RUNDC3B, SCD5, KIF21A, SMNDC1, CTD-2290C23.1, FBXW7, CLEC2A, ARHGEF35, CPEB2, FAM204A, YTHDF1, ZNF550, MRFAP1L1, AADACL2, CLINT1, AXIN2, UBE4B, NEIL2, RP11-493E3.1, TMEM168, SLC71A3P, COIL, TRAPPC6B, PRRC1,
RFFL, TMEM106B, BCL11B, C2orf69, GLTP, TUSC1, ZNF772, GAL3ST4, HECA, NEBL, ZNF431, VBP1, SUMO1, UBE2E2, LRRC75A, EAF1, H3-3B, MTND5P26, ZNF829, KDM2B, ANKRD42, ENDOU, RNF149, SS18L1, CIR1P3,
C1orf210, ZNG1F, DZANK1, FAM135A, CLDND1, GATM, STK24, CHRFAM7A, STXBP3, PHYHIPL, NACA4P, C5orf15, HAL, RABL2B, IER3IP1, MBTD1, LAPTM4A, NPM1P41, ZNF224, MTND2P28, EEF1AKMT2, ABO, TMPRSS11GP, H3-3A, RWDD4,
CPEB3, MTMR11, BRWD3, ZNF599, RAB21, MBIP, PLEKHA1, HDIP1, SLC19A2, CARD8, RP11-504P24.3, ARGLU1, PPP1R14C, ZBTB25, BCL11A, YTHDC2, INSYN2A, NAB1, RORB, R3HDM2, RIMS2, YPEL2, RIOX2, ADH4, OTUD7A,
SCAI, MTATP6P26, PPP2R5E, FOXQ1, GCA, GAN, SHTN1, TIFA, OCLN, ZRANB2, RP11-375N15.1, DLG5, PPIL3, MAF, RERGL, SULT1E1, TRIM60P17, CCL14, GTF2IP1, CUL4A, BPIFC, ZNF345, GSTA4, PSMG4, ZNF418,
RMI1, IL33, TM2D1, RP11-715F3.1, CARNMT1, TPRG1, HNRNPH3P1, ABHD18, RPL31P11, LNPK, PPP3CB, PRDM1, EXOSC6, KLRA1P, OBI1, IKZF5, AFTPH, UBE2N, TAPT1, RP11-478B9.2, ALG13, LEPR, TRIM58, PLEKHF2, TMEM45A,
NADK2, N4BP2L1, VPS36, FAM76B, ANKRD62P1, KCNV1, ART4, C1orf56, LSM11, P2RY14, CNOT6, TM2D3, MBNL2, PPIG, RP5-1000K24.2, TMBIM4, RP11-203I16.7, RAMAC, LMBRD1, NPM1P10, KLRF2, CFAP68, HEY2, OTC, BLOC1S2

Transcription factor: ZNF677 (zinc finger protein 677)
